Factor: nhr-67 (Nuclear hormone receptor family member nhr-67)
Species: Caenorhabditis elegans
Database: GTRD 18.06
Method: at least one ChIP-seq meta-cluster of the factor in the promoter, -1000 to +100 bp from the transcription start site

Bound genes (133):
Y22D7AL.10, hsr-9, C17C3.22, T10B5.3, rsr-1, Y41D4B.4, ftt-2, F01D5.14, C17C3.23, cmtr-1, hsp-1, rpl-7A, tasp-1, rpl-35, cct-8, usp-4, hpo-9, K08F11.6, F36G3.1, C16C10.4, F09E5.9, nmad-1, hyls-1, K05C4.7, C33A12.3,
K11H12.8, F10E9.5, Y62F5A.12, spgt-1, linc-82, set-21, sls-2.2, K11H12.13, H41C03.3, F44E7.17, sluh-7, Y55F3AR.2, sls-2.4, R11.t1, cyp-33C1, Y17G9B.5, F37F2.4, F01D5.12, usp-39, rps-19, C33A12.4, Y24D9A.10, eelo-2, rps-28, C30A5.10,
R11.t2, dbd-14, rpl-15, C47E8.12, tim-1, C47E8.10, F54E7.11, F10E9.7, sre-1, F58A3.6, knl-3, T27A8.8, sec-61.G, fbxb-58, K01G5.10, F52D10.7, W05B2.8, egg-5, mlcd-1, Y73B6BL.286, Y75B8A.49, R11.t3, Y75B8A.23, C46F11.4, R12E2.18,
K12H4.5, rps-12, haf-6, hsp-60, smg-2, ears-2, idhg-1, egl-30, rpl-18A, smy-2, nspc-17, F52D10.12, swsn-3, F08G2.13, scc-2, ntl-11, B0495.9, F08G2.5, Y39B6A.43, rnf-121, sri-5, uncp-18, rps-27A, F54C9.9, ska-3,
Y24D9A.9, F26D10.23, F44E7.4, F54E7.10, H06I04.8, F10E9.4, spe-48, mtss-1, rde-10, 21ur-13616, aat-8, F37F2.2, spn-4, C34C12.2, hach-1, kin-14, K11H12.12, F32D8.13, C06A1.9, plrg-1, mig-22, ift-43, ins-39, spe-39, cdc-48.1,
Y53F4B.47, cyc-2.1, bet-2, H06I04.9, rpl-3, icd-2, phm-2, rnp-6
